Organism: Homo sapiens
Source: Harmonizome dataset MiRTarBase microRNA Targets
Set type: microRNA
Association: target gene-microRNA associations from low-throughput or high-throughput microRNA targeting studies
Measurement: association by data aggregation

Genes (3):
- KRTAP5-9 (keratin associated protein 5-9)
- RBFOX2 (RNA binding fox-1 homolog 2)
- TERT (telomerase reverse transcriptase)

Set: hsa-miR-498
microRNA 498. microRNAs (miRNAs) are short (20-24 nt) non-coding RNAs that are involved in post-transcriptional regulation of gene expression in multicellular organisms by affecting both the stability and translation of mRNAs. miRNAs are transcribed by RNA polymerase II as part of capped and polyadenylated primary transcripts (pri-miRNAs) that can be either protein-coding or non-coding. The primary transcript is cleaved by the Drosha ribonuclease III enzyme to produce an approximately 70-nt stem-loop precursor miRNA (pre-miRNA), which is further cleaved by the cytoplasmic Dicer ribonuclease to generate the mature miRNA and antisense miRNA star (miRNA*) products. The mature miRNA is incorporated into a RNA-induced silencing complex (RISC), which recognizes target mRNAs through imperfect base pairing with the miRNA and most commonly results in translational inhibition or destabilization of the target mRNA. The RefSeq represents the predicted microRNA stem-loop. [provided by RefSeq, Sep 2009] (NCBI Entrez Gene Database, 574460)
Link: http://mirtarbase.mbc.nctu.edu.tw/php/detail.php?mirtid=MIRT006931
